Organism: Sus scrofa
Source: Gene Ontology annotations
Aspect: cellular component
Evidence codes: IEA electronic annotation

Genes annotated directly (1):
- ZWINT (ZW10 interacting kinetochore protein): part of, IEA

GO term: Knl1/Spc105 complex
A kinetochore subcomplex that binds to centromeric chromatin and forms part of the outer kinetochore. It is involved in kinetochore-microtubule binding, recruiting microtubule binding outer kinetochore subunits. It is essential for kinetochore binding by components of the spindle assembly checkpoint. In humans, budding and fission yeast, it consists of KNL1/ZWINT, Spc105p/Kre28p and Spc7/Sos1, members of the Panther PTHR28260 and PTHR37329 families, respectively.
Identifier: GO:0180019
Synonyms: KNL-1 complex; KNL1 complex; Spc105 complex; Spc105p/Kre28p complex
Parent terms: is a protein-containing complex; part of outer kinetochore
